# alpha^0^ Thalassemia

Organism: Homo sapiens
Source: DisGeNET, all sources
Class: Disease or Syndrome

Score 0.1 to 0.3 (3):
HBA1 HBA2 SEA

Score below 0.1, mostly text-mined (18):
HBZ, PMCH, PSMA5, AP5Z1, FBLIM1, GOPC, COL9A1, COL9A2, COL9A3, COMP, HBAP1, HBD, HBG1, PAPPA, SCN8A, HBFQTL2, NPRL3, ACOT13

UMLS: C0272002
